Organism: Xenopus laevis
Source: Alliance of Genome Resources disease annotations
Evidence codes: IEA electronic annotation

Associated genes (4):
- gli1.L (GLI family zinc finger 1 L homeolog): marker via orthology, IEA based on GLI1 (Hsa)
- gli1.S (GLI family zinc finger 1 S homeolog): marker via orthology, IEA based on GLI1 (Hsa)
- smo.L (smoothened, frizzled class receptor L homeolog): marker via orthology, IEA based on SMO (Hsa)
- smo.S (smoothened, frizzled class receptor S homeolog): marker via orthology, IEA based on SMO (Hsa)

Disease: gastric tubular adenocarcinoma
Identifier: DOID:6595
Synonyms: tubular adenocarcinoma of stomach
Parent terms: is a gastric adenocarcinoma; is a tubular adenocarcinoma
